Organism: Saccharomyces cerevisiae
Source: YeastEnrichr library PPI Hubs BioGRID 2018
Set type: interaction partners of the named gene

Genes (370):
ARB1, ASI3, PTC5, HSF1, CYT2, SSB1, VID28, HRB1, DGK1, RRP5, APL4, CDC73, TMA46, MSS4, ERG2, NPA3, SNF1, UBP13, PAT1, VPS9, GID7, RAD1, APM1, GDE1, CCT6,
ELO1, CMK1, TCB2, YHB1, HSP26, SKP1, VAM7, RPN1, SSA4, TFB4, NYV1, DSN1, YOL075C, YJL070C, ULP1, STE6, ESL1, SKI2, PCL8, YPQ2, FIN1, ZDS1, MSE1, THI73, SKG3,
BMH2, CDC19, ATG11, YCK3, PEX29, YOR1, SSE1, ESBP6, CTI6, MLH2, RPT5, NSP1, CSC1, NUP192, MDM1, TOM1, ATG19, MGA2, RGR1, REV3, VRG4, AIM45, CYC2, YNR048W, DIS3,
PTK2, GNP1, YER158C, CDC48, CDC28, HSP82, OM14, ATG27, OPT1, ULS1, DPP1, ESS1, RLP7, YBT1, FET5, SEC63, ATP1, STT3, PIS1, MFT1, MMM1, BAP2, YOP1, SUP35, RSP5,
YEH1, ATP10, GTS1, PDR15, MID1, TAZ1, UFO1, ERS1, CLG1, RPC82, MCM3, YEL077C, SGT1, SNF2, HOG1, NAP1, RPN2, SCD6, URN1, RPN11, PCL6, ARF1, RBG1, TIM18, BSD2,
SYT1, ORM2, PER1, PRE1, GYP5, PNP1, MLP2, TOM71, ERV29, ADP1, PDR18, NOC4, PRP40, STE50, HBT1, YBR287W, PAN5, VID24, CBP4, CYC8, FMP10, MCM4, YPT31, NIC96, BIT61,
BCH1, POL1, COQ3, VBA5, PSG1, CIT1, KEI1, PRM9, WHI2, PBR1, LSM1, RTN1, COS10, SIS1, SAK1, BPT1, HFA1, ECM16, NDC80, TOK1, HRD1, PGI1, HSL1, YNCL0001W, GAS2,
SSE2, UBC, NMT1, SNA4, DSK2, YMR027W, CST26, TPO3, VRL1, SFC1, STI1, CDC25, SEC1, BMH1, HFI1, VPS54, PDR11, MCM2, TDA3, MNN9, FRT2, PHO90, SYG1, DIP5, BFR1,
YIG1, COX20, UBP3, MNT3, MYO5, ORC1, ESC1, EFT1, HSU1, MCM7, VAC14, MSD1, SNF4, RPF2, SEC10, BRE5, SSM4, SNQ2, NSL1, GPI8, IRC22, UBI4, RPN10, PHO91, CCL1,
DCP1, SSO1, BNI1, MSC7, FPR2, PMS1, NPL6, RSC2, NUP57, AIP5, CUE1, VTC3, PXA1, NAM2, DHH1, MUP1, RPA190, YFR006W, ORM1, SEC5, VOA1, YDJ1, PDR10, RPT1, ADY3,
IKI3, TIF6, COX11, CTF4, UBX3, HSC82, ELO2, ERG4, INA1, OXA1, ERG6, SIP3, FTR1, SSA1, PUF2, OTU1, NOG2, NCP1, ULP2, NUP100, LYP1, SCS3, RSC3, BSP1, NAT2,
PHO85, SGT2, TSC11, MYO3, PSE1, MCM5, FUS1, KAR2, TSA1, VID30, PIC2, MFM1, ATG26, MIC60, ELO3, NUP49, MLH1, IMP4, SHR3, MLP1, YMD8, RFS1, PCL2, TOP1, TRX2,
KOG1, NUP159, PDR12, NMD3, SEC15, RBD2, CWH41, IRC15, MCM6, TRS130, RET3, RAX2, SEC7, TCO89, PMP1, MSH1, ANP1, CTR9, NAF1, DFG5, IXR1, KIN82, MNN10, CLB2, PST2,
SSB2, NUP116, IGO1, MIC26, FES1, PUF3, FRA1, RCK2, GCN1, YRA1, SBP1, YEF1, SSC1, SLY1, RBG2, PST1, SIR3, KRE6, MIA40, EMP47, WHI3, PEX15, SEC20, CLN3, GIS2,
MCA1, YSW1, YGR016W, VID22, SAM50, SWP1, YCR043C, YLR001C, VIP1, VPS52, SAN1, MDM32, VPS35, VTC2, SAM1, HSP42, POM152, RPA135, RRP12, VCX1

Gene list: SSA2
